DERL2 (Homo sapiens): relations recorded in curated interaction databases

DERL2 interacts with AARSD1 (BioGRID) [PMID 33961781]; ACKR2 (BioGRID) [PMID 33961781]; ADSL (BioGRID) [PMID 33961781]; AMFR (IntAct/BioGRID) [PMID 18216283, 21832065, 22119785, 23867461, 26424800]; APLNR (BioGRID) [PMID 33961781]; ARL6IP5 (IntAct/BioGRID) [PMID 22119785]; ATP5PF (BioGRID) [PMID 33961781]; B4GAT1 (BioGRID) [PMID 33961781]; BAG6 (BioGRID) [PMID 22174835, 24594942]; CCDC47 (BioGRID) [PMID 35271311]; CCR6 (BioGRID) [PMID 33961781]; CFTR (IntAct/BioGRID) [PMID 26618866]; CLEC2D (BioGRID) [PMID 33961781]; CRELD1 (BioGRID) [PMID 33961781]; CUL2 (IntAct/BioGRID) [PMID 21145461]; CUL3 (IntAct/BioGRID) [PMID 26949739]; CYRIB (BioGRID) [PMID 33961781]; DERL1 (IntAct/BioGRID) [PMID 16186509, 22119785, 23867461]; DIABLO (IntAct/BioGRID) [PMID 32296183]; EDEM1 (BioGRID) [PMID 17360537, 32423001]; EMC1 (IntAct/BioGRID) [PMID 22119785]; EMC2 (IntAct/BioGRID) [PMID 22119785]; EMC3 (IntAct/BioGRID) [PMID 22119785]; ERLEC1 (IntAct/BioGRID) [PMID 22119785]; ESYT1 (IntAct/BioGRID) [PMID 22119785].
DERL2 interacts with EXOC8 (BioGRID) [PMID 33961781]; FAF2 (IntAct/BioGRID) [PMID 21909096, 22119785, 26186194, 26389662, 28514442, 33961781]; FCN3 (BioGRID) [PMID 33961781]; FFAR1 (BioGRID) [PMID 33961781]; FPR2 (BioGRID) [PMID 33961781]; FXYD6 (IntAct/BioGRID) [PMID 32296183]; FZD1 (IntAct/BioGRID) [PMID 26496610]; GP5 (BioGRID) [PMID 33961781]; GPM6A (BioGRID) [PMID 33961781]; GPR173 (BioGRID) [PMID 33961781]; GPR182 (BioGRID) [PMID 33961781]; GPR35 (BioGRID) [PMID 33961781]; HDAC1 (IntAct/BioGRID) [PMID 26949739]; HERPUD1 (BioGRID) [PMID 23867461]; HEY1 (BioGRID) [PMID 24366871]; HEY2 (BioGRID) [PMID 24366871]; HSCB (IntAct/BioGRID) [PMID 28380382]; HSP90AB1 (BioGRID) [PMID 33961781]; HTR2C (BioGRID) [PMID 33961781]; IFITM3 (BioGRID) [PMID 33961781]; KCNK1 (BioGRID) [PMID 33961781]; KRT8 (BioGRID) [PMID 36045259]; KRTAP10-3 (BioGRID) [PMID 25416956]; KRTAP10-7 (IntAct/BioGRID) [PMID 25416956]; KRTAP10-8 (IntAct/BioGRID) [PMID 25416956].
DERL2 interacts with LMNA (BioGRID) [PMID 24623722]; LPAR1 (BioGRID) [PMID 33961781]; LPAR2 (BioGRID) [PMID 33961781]; MASTL (IntAct/BioGRID) [PMID 26496610]; MELTF (HPRD) [PMID 16449192]; MFSD4A (BioGRID) [PMID 33961781]; MGARP (BioGRID) [PMID 33961781]; MPP1 (IntAct/BioGRID) [PMID 32296183]; NAT8B (BioGRID) [PMID 33961781]; NCAPG (BioGRID) [PMID 33961781]; NPC1 (BioGRID) [PMID 33144569]; NR3C1 (BioGRID) [PMID 31182584]; OPALIN (BioGRID) [PMID 33961781]; OS9 (BioGRID) [PMID 19084021, 23097496, 23867461]; P2RY1 (BioGRID) [PMID 33961781]; P2RY2 (BioGRID) [PMID 33961781]; P2RY8 (BioGRID) [PMID 33961781]; PDHA1 (IntAct/BioGRID) [PMID 29128334]; PLEKHA4 (BioGRID) [PMID 31091453]; POR (IntAct/BioGRID) [PMID 22119785]; PTGES3L-AARSD1 (BioGRID) [PMID 33961781]; PTPN1 (BioGRID) [PMID 33961781]; PTPN9 (IntAct/BioGRID) [PMID 32296183]; RAB14 (BioGRID) [PMID 33961781]; RAB5A (BioGRID) [PMID 33961781].
DERL2 interacts with RAP1B (BioGRID) [PMID 33961781]; RBFA (IntAct/BioGRID) [PMID 32296183]; REEP5 (IntAct/BioGRID) [PMID 26496610, 33961781]; RETREG3 (BioGRID) [PMID 33961781]; RHOA (BioGRID) [PMID 31871319]; RNF5 (BioGRID) [PMID 36074076]; RPN2 (IntAct/BioGRID) [PMID 22119785]; RTN1 (IntAct/BioGRID) [PMID 28514442, 33961781]; RTN3 (BioGRID) [PMID 33961781]; RTN4 (IntAct/BioGRID) [PMID 22119785, 26186194, 33961781]; S1PR4 (BioGRID) [PMID 33961781]; SARAF (BioGRID) [PMID 23867461]; SEC61A1 (BioGRID) [PMID 29743537]; SEL1L (IntAct/BioGRID) [PMID 16186509, 22119785, 23867461, 24366871, 36045259]; SELENOS (IntAct/BioGRID) [PMID 16186509, 22119785, 23867461]; SERPINA1 (BioGRID/HPRD) [PMID 16449194, 21909096, 23867461, 26565908]; SFT2D1 (IntAct/BioGRID) [PMID 32296183]; SHH (BioGRID) [PMID 23867461]; SLC15A3 (IntAct/BioGRID) [PMID 30833792]; SLC22A4 (BioGRID) [PMID 33961781]; SLC6A5 (BioGRID) [PMID 33961781]; SNX1 (BioGRID) [PMID 33961781]; SNX3 (BioGRID) [PMID 33961781]; SRP54 (BioGRID) [PMID 26565908]; STT3A (IntAct/BioGRID) [PMID 22119785].
DERL2 interacts with SYVN1 (BioGRID) [PMID 16186509, 19864457, 23867461, 24366871, 26424800, 36045259]; TBRG4 (BioGRID) [PMID 33961781]; TCTN3 (IntAct/BioGRID) [PMID 26638075]; TGOLN2 (BioGRID) [PMID 35696571]; TMEM129 (BioGRID) [PMID 24807418]; TMEM184A (BioGRID) [PMID 33961781]; TMEM63B (IntAct/BioGRID) [PMID 26496610]; TNFSF8 (BioGRID) [PMID 33961781]; TSPAN15 (BioGRID) [PMID 33961781]; TTR (BioGRID) [PMID 26565908]; UBE2J1 (BioGRID) [PMID 20435896]; UBXN4 (IntAct/BioGRID) [PMID 22119785]; UNC93B1 (IntAct/BioGRID) [PMID 30833792]; VCP (IntAct/BioGRID) [PMID 16186509, 21909096, 22119785, 23867461]; VIPR1 (BioGRID) [PMID 33961781]; VTA1 (BioGRID) [PMID 33961781]; ZRANB1 (BioGRID) [PMID 35944360].
DERL2 is in a complex with AUP1 (CORUM) [PMID 28411238]; BSG (CORUM) [PMID 28411238]; CANX (CORUM) [PMID 22016385]; DDOST (CORUM) [PMID 22016385]; DERL1 (CORUM) [PMID 16186509, 22016385]; ERLEC1 (CORUM) [PMID 28411238]; ERLIN2 (CORUM) [PMID 28411238]; FAF2 (CORUM) [PMID 28411238]; FAM8A1 (CORUM) [PMID 28411238]; HSP90B1 (CORUM) [PMID 28411238]; HSPA5 (CORUM) [PMID 28411238]; OS9 (CORUM) [PMID 28411238]; RPN1 (CORUM) [PMID 22016385]; RPN2 (CORUM) [PMID 22016385]; SEL1L (CORUM) [PMID 16186509, 28411238]; SELENOK (CORUM) [PMID 22016385]; SELENOS (CORUM) [PMID 16186509, 22016385]; STT3A (CORUM) [PMID 22016385]; SYVN1 (CORUM) [PMID 16186509, 28411238]; UBE2J1 (CORUM) [PMID 28411238]; VCP (CORUM) [PMID 16186509, 22016385].